Myxoid cyst
Homo sapiens, Enrichr library DisGeNET

Set type: genes associated with a disease
Resource: https://www.disgenet.org

Genes (208):
AAVS1, ABCA1, ABCB6, ABCD1, ACAD9, ACHE, AFAP1, AIF1, AKR1B1, ALK, APOB, APOE, AQP1, ARTN, ASB10, ATF6, ATOH7, ATXN2, ATXN7, BAX, BCL2, BDNF, BRAF, BTD, CACNA1F,
CALCA, CASP3, CAST, CAV2, CCK, CCR5, CD58, CD68, CDKN1B, CDKN2B, CGA, CGB3, CGB5, CGB8, CHD5, CLU, CMKLR1, CNTF, COL11A2, CPT1A, CPT1C, CRMP1, CTCF, CUX1, CXCR4,
CYP46A1, DAB1, DAPK2, DENR, DKK3, DNM1L, DRD2, E2F1, EDN3, EDNRA, EDNRB, ELAVL1, ENO1, EPO, ERBB3, ESR1, FGF1, FLT1, FN1, GAD1, GAD2, GAL, GDNF, GFAP, GFRA1,
GIPC3, GJB2, GJB3, GJB6, GJD2, GPSM2, GRIN2B, GRM6, GRM7, HMOX2, HSPA4, HTC2, ICAM1, ID2, IDE, IDS, IGF1, IL17D, IL27, ISL1, ITM2B, KCNA2, KCNK13, KCNK18, KCNQ4,
KDM6A, KDR, LAMA2, LINGO1, LPAR1, MAP2K7, MAPT, MBP, MCF2L2, MFN2, MIR211, MOG, MRGPRX1, MT-ND4, MTTP, MYCN, MYDGF, MYOC, NANOS2, NBAS, NCK2, NEUROD1, NF2, NGB, NGF,
NGFR, NLGN1, NOS2, NTF3, NTRK1, OPA1, OPN4, OPTN, OR2AG1, OTX2, PARP1, PDGFA, PHOX2B, PIGQ, PJVK, PNPLA2, PNPT1, POMC, POU4F1, POU4F2, PRKCD, PRKCE, PRNP, PRPS1, PRSS56,
PRUNE2, PSEN1, PTGS2, PTHLH, RAG1, RAMP1, RDH5, RET, RETREG1, RGR, ROR1, RPSA, RTN4R, RUNX3, S100A12, SART3, SCN9A, SERPINF1, SIK3, SIRT1, SIX6, SLC1A3, SLC24A1, SLC2A1, SOD1,
SOX10, SPRY3, SST, SSTR2, STMN2, SUCNR1, SYP, SYT1, TAC1, TAT, TBC1D24, TBK1, THY1, TIMP3, TLR3, TMPRSS3, TNF, TNFSF13B, TRPA1, TRPM8, TRPV1, TRPV3, TXNIP, TYR, UTRN,
VEGFA, VIP, WDR5, WNT1, XBP1, XIAP, ZIC2, ZNF408
